Organism: Caenorhabditis elegans
Source: Alliance of Genome Resources disease annotations
Further genes annotated only to more specific terms: 1775
Evidence codes: IEA electronic annotation; IMP mutant phenotype

Associated genes (15):
- apr-1 (Adenomatous polyposis coli protein;Adenomatous polyposis coli protein-related protein 1): implicated via orthology, IEA based on Apc (Rno)
- atg-18 (Autophagy-related protein 18): implicated via orthology, IEA based on WIPI2 (Hsa)
- col-52 (Collagen triple helix repeat protein): implicated via orthology, IEA based on COL27A1 (Hsa)
- dbl-1 (Protein dbl-1): marker via orthology, IEA based on Bmp4 (Rno)
- emb-8 (NADPH--cytochrome P450 reductase): implicated via orthology, IEA based on POR (Hsa)
- gon-2 (LSDAT_euk domain-containing protein;Transient receptor potential channel): implicated via orthology, IEA based on TRPM3 (Hsa)
- gtl-1 (TRPM SLOG domain-containing protein): implicated via orthology, IEA based on TRPM3 (Hsa)
- gtl-2 (LSDAT_euk domain-containing protein): implicated via orthology, IEA based on TRPM3 (Hsa)
- hlh-1 (Myoblast determination protein 1 homolog): implicated, IMP (cc561) PMID:35733850
- hst-2 (Heparan sulfate 2-O-sulfotransferase hst-2): implicated via orthology, IEA based on HS2ST1 (Hsa)
- sma-6 (Serine/threonine-protein kinase receptor sma-6): implicated via orthology, IEA based on BMPR1B (Hsa)
- tbx-39 (Putative T-box protein 39): implicated via orthology, IEA based on TBXT (Hsa)
- tbx-40 (Putative T-box protein 40): implicated via orthology, IEA based on TBXT (Hsa)
- tbx-8 (T-box transcription factor tbx-8): implicated via orthology, IEA based on TBXT (Hsa)
- vab-15 (Homeobox protein vab-15): implicated via orthology, IEA based on MSX2 (Hsa)

Disease: musculoskeletal system disease
A disease of anatomical entity that occurs in the muscular and/or skeletal system.
Identifier: DOID:17
Synonyms: musculoskeletal disease; musculoskeletal diseases; orthopedic disorder; orthopedic disorders
Parent terms: is a disease of anatomical entity
Child terms with annotated genes: autoimmune disease of musculoskeletal system (349); musculoskeletal system cancer (313); muscular disease (599); bone disease (968); cartilage disease (205); neuromuscular disease (772); connective tissue disease (1170); Jaw Diseases (98); Foot Deformities (32); Musculoskeletal Abnormalities (513); Hand Deformities (36)
